Organism: Schizosaccharomyces pombe
Source: Gene Ontology annotations
Aspect: biological process
Evidence codes: ISS sequence or structural similarity

Genes annotated directly (1):
- rqc2 (ribosome quality control complex subunit Rqc2): involved in, ISS

GO term: CAT tailing
The C-terminal elongation of 60S-anchored stalled nascent polypeptide chains with untemplated alanine and threonine tails (CAT tails). CAT tails participate in the recognition of stalled nascent chains by the ribosome quality control system.
Identifier: GO:0140708
Parent terms: is a cytoplasmic translational elongation; part of rescue of stalled cytosolic ribosome; part of ribosome-associated ubiquitin-dependent protein catabolic process
